Organism: Homo sapiens
Source: ChEA3, GTEx co-expression library
Content: the 300 genes whose expression follows the factor's most closely across GTEx samples

Co-expressed genes (300):
RAB39B, KBTBD6, CDK5R1, SLC6A15, RGS7, MYO5A, NECAP1, GABRG2, ADD2, BEND6, MAGEE1, CLVS1, SV2A, BAG4, CELF4, SCN8A, PABPC1L2A, MYT1L, NAPB, RALYL, FRRS1L, SGTB, TSPYL4, KIF3C, CDK5,
NSF, PABPC1L2B, MAP7D2, LASP1NB, SCN2B, BASP1, RTN1, SNAP91, SLC4A10, GPRIN1, MLLT11, RNF175, SLC35B4, SYT3, GDPD1, NAP1L2, RASGEF1A, AAK1, SYNJ1, LRRC4, SVOP, CTXN2, KIAA0319, LRRTM2, BRINP1,
KCNIP4, NAP1L3, RTN3, SLC12A5, LHFPL4, KRT222, STMN2, HPCAL4, ATP2B3, CELF5, NMNAT2, ACTL6B, CALM1, ATP6V1C1, NETO2, AGAP2, CHRNB2, FSD1, OLFM3, ATP6V1A, OPCML, SEPTIN3, PRKACB, HTR5A, CNKSR2,
CEP15, TMEM59L, ATP2B1-AS1, RIPPLY2, DNAJC5, KCNQ2, ATP6V1G2, TAOK3, GNG3, SYP, NDST3, SULT4A1, KIAA1549L, GRIA2, FRMPD4, APBA2, DLG4, SCAMP5, PPP3R1, TAGLN3, TMEM121B, SNAP25-AS1, CYFIP2, GDAP1L1, GDAP1,
FAM234B, AMPH, TRIM46, LYSMD2, CSMD2, GPRASP3, ANKRD34C-AS1, PWAR6, GABRB2, ATP6V1B2, INPP4A, MAGEE2, PRRT3, INA, GRIA1, RGS17, HTR5A-AS1, FBXO41, AASDHPPT, CDH10, GABRB3, SEZ6L, GLRB, ASIC2, LINC01963,
PIANP, RAB3A, PANX2, PRKCZ, MAPK9, SYNGR3, JPH4, MAP2, APBA1, GPR158, BSN, TMEM169, CACNA1B, DLGAP1, MIR137HG, GAD1, FAM171A2, PREPL, GRIN1, LRRTM3, SYN2, CALM3, FBLL1, KIAA0513, PNMA8A,
RPH3A, NDRG3, INPP5F, KIF3A, SMIM13, DNM3, STX1B, SNAP25, EID2B, SPOCK2, TSPAN5, DPF1, RIT2, FAIM2, FAM120A2P, GABRA1, SAMD14, YWHAB, SMIM18, CADM3, CACNA1E, PAK5, SLC35F3, CLIP3, UBQLN2,
SYT1, CEND1, B4GALNT1, STMN3, ATP2B1, NYAP1, ATP1A3, GNB1, RAPGEF4-AS1, CACNB4, RNFT2, SEC61A2, PDZD4, NOS1AP, LINC02389, MAP2K4, GRIA4, ATP2B2, KLC1, MTMR7, DNM1, BTBD8, CCSAP, PHYHIP, SLC7A14,
ADGRB3, AP3B2, THY1, ATCAY, DNAJC6, SH3GL2, PACSIN1, RAB3C, MAPT, KCNA1, FAM217B, RUNDC3A, NAP1L5, REEP2, KCND2, ACOT7, SCN3A, KCNJ9, CPNE6, ANK2, PRRT1, NOL4, PNMA2, CGREF1, GPR162,
CACNG7, PLPPR5, SLC9A6, SLF1, CLVS2, MAP1A, GDI1, TTBK1, CACNG2, PPP1R9B, FAM241B, SYN1, TMEM240, CDH18, CCDC184, SEZ6, MAPK1, GABBR2, GAP43, ACSL6, ATP9A, MAPK8IP2, CLSTN3, CAMTA1, KHDC1,
GPM6A, TERF2IP, GPR137C, TRIM37, CASKIN1, ST8SIA3, PAFAH1B3, NDRG4, CPT1C, ERC2, DACH2, SIRPA, UNC5A, EFR3B, B4GAT1, STXBP1, PTPRR, IDS, PAK1, GPR19, SV2B, DYNC1I1, ASTN1, ARL6IP1, HECW1,
RAB6B, SORCS3, TMEM132D, SHISA9, WDR7, BEX1, TRPM2, KCNH1, LMTK3, CDK14, MIR770, CAMKK1, FAM169A, FAM131B, DGCR5, GRIN2B, CAMK2B, METTL6, B4GALT6, ARK2C, JPH3, NRCAM, VSTM2A, PSD3, RASGRF1

Transcription factor: ZNF804A (zinc finger protein 804A)
